Organism: Xenopus tropicalis
Source: Gene Ontology annotations
Aspect: biological process
Evidence codes: IBA biological aspect of ancestor

Genes annotated directly: involved in, IBA (7):
ago2, ago3, ago4, blvrb, helz, mov10, XB5951253

Further genes annotated to more specific terms (6):
fmr1, tnrc6c, ddx6, tnrc6b, cnot7, tnrc6a

GO term: regulatory ncRNA-mediated post-transcriptional gene silencing
A posttranscriptional gene silencing pathway in which regulatory RNAs elicit silencing of specific target genes, either by mRNA destabilization or inhibition of translation.
Identifier: GO:0035194
Synonyms: ncRNA-mediated post-transcriptional gene silencing; posttranscriptional gene silencing by RNA; RNA-dependent post-transcriptional gene silencing; RNA-mediated post-transcriptional gene silencing; RNA-mediated posttranscriptional gene silencing
Parent terms: is a post-transcriptional gene silencing; is a regulatory ncRNA-mediated gene silencing
Child terms with annotated genes: miRNA-mediated post-transcriptional gene silencing (9)
